Gene list: immunoreceptor
Organism: Homo sapiens
Source: Harmonizome dataset Phosphosite Textmining Biological Term Annotations
Set type: biological term
Association: protein-biological term associations by occurrence of biological term in abstracts of publications describing phosphosite on protein
Measurement: association by text-mining

Genes (51):
- AKT1 (AKT serine/threonine kinase 1)
- BLNK (B cell linker)
- BTK (Bruton tyrosine kinase)
- CD200R1 (CD200 receptor 1)
- CD22 (CD22 molecule)
- CD247 (CD247 molecule)
- CD300LF (CD300 molecule like family member f)
- CD33 (CD33 molecule)
- CD3E (CD3 epsilon subunit of T-cell receptor complex)
- CD5 (CD5 molecule)
- CD79A (CD79a molecule)
- CEACAM1 (CEA cell adhesion molecule 1)
- CEACAM3 (CEA cell adhesion molecule 3)
- CLEC12B (C-type lectin domain family 12 member B)
- CLEC1B (C-type lectin domain family 1 member B)
- DEF6 (DEF6 guanine nucleotide exchange factor)
- DOK2 (docking protein 2)
- FCER1G (Fc epsilon receptor Ig)
- FCGR2A (Fc gamma receptor IIa)
- FCGR2B (Fc gamma receptor IIb)
- FCRL3 (Fc receptor like 3)
- GAREM1 (GRB2 associated regulator of MAPK1 subtype 1)
- HCRTR1 (hypocretin receptor 1)
- ICAM1 (intercellular adhesion molecule 1)
- IL4R (interleukin 4 receptor)
- INPP5D (inositol polyphosphate-5-phosphatase D)
- KLRC1 (killer cell lectin like receptor C1)
- LAIR1 (leukocyte associated immunoglobulin like receptor 1)
- LCK (LCK proto-oncogene, Src family tyrosine kinase)
- LILRB2 (leukocyte immunoglobulin like receptor B2)
- LIME1 (Lck interacting transmembrane adaptor 1)
- MAPK1 (mitogen-activated protein kinase 1)
- MAPK14 (mitogen-activated protein kinase 14)
- MAPK3 (mitogen-activated protein kinase 3)
- MPIG6B (megakaryocyte and platelet inhibitory receptor G6b)
- MPZ (myelin protein zero)
- MPZL1 (myelin protein zero like 1)
- MS4A2 (membrane spanning 4-domains A2)
- PAG1 (phosphoprotein membrane anchor with glycosphingolipid microdomains 1)
- PECAM1 (platelet and endothelial cell adhesion molecule 1)
- PILRA (paired immunoglobin like type 2 receptor alpha)
- PVR (PVR cell adhesion molecule)
- SIT1 (signaling threshold regulating transmembrane adaptor 1)
- SRF (serum response factor)
- SSTR2 (somatostatin receptor 2)
- STAT5A (signal transducer and activator of transcription 5A)
- SYK (spleen associated tyrosine kinase)
- TIGIT (T cell immunoreceptor with Ig and ITIM domains)
- VAV1 (vav guanine nucleotide exchange factor 1)
- VAV3 (vav guanine nucleotide exchange factor 3)
- ZAP70 (zeta chain of T cell receptor associated protein kinase 70)
